ZNF487 (zinc finger protein 487)
Homo sapiens, ChEA3 tissue library, hematopoietic

Content: genes co-expressed with the factor in samples of this tissue

Co-expressed genes (300):
RP11-484L7.1, SPATA1, USHBP1, PIGR, GLB1L3, HFE, REEP2, SLC28A2, CHST6, GTF2IRD1, YWHAQP5, MARVELD3, NPFFR1, DENND2C, ZNF843, SMIM31, PRKN, SLC29A4, SCIN, GGT6, DRAXIN, DDX25, MPV17L, RP11-382D8.5, CYP2B7P,
MKRN9P, TTYH1, PPP1CB, PCDHA5, TRIM73, FGFR2, PRR27, CPT1C, TFAP4, CA5A, PRELP, FBXO24, HAP1, TCF23, CX3CL1, PCDHB1, RP11-58E21.1, PDE4C, SCLY, NDE1P2, SAMD5, RP11-473P24.2, TNNT2, RIMS2, TOR1AIP2,
LEP, HAMP, CCDC27, RP11-1100L3.4, RP11-597G23.1, PLA2G4C, SSTR2, MOGAT3, FBXW10, FER1L4, KIR3DX1, SULT2A1, MAS1, DACT3, RBM22P2, TERB1, MTFMT, LGI1, AC005176.2, HMGN2P46, TACC2, BMPR1A, RP1-34L19.1, SLC25A51, MDS2,
MAGI2, DOCK8-AS1, MYH7B, Z97634.3, STMND1, RBFOX3, HCAR1, ITIH5, RP11-209M4.1, MOBP, APOC1P1, KCNK3, ZNF442, SH2D3A, CCDC40, SLC52A1, PROSER3, RP11-44F14.1, CTRC, AC016712.1, LLNLF-187D8.1, CA6, CCBE1, PRSS27, PTRH1,
TSPAN10, PGBD5, IQANK1, FGD5P1, PCDHGB8P, RPLP0P2, ZNF713, LINC03042, GALNT16, UQCRHL, CFAP74, RERG, ZNF483, TSLIG3C, FLJ42102, TYRO3, DHFR2, SLC1A2, ZNF382, POPDC1, HMGB1P39, TRPV3, LRRC74BNL, CATSPERG, OTUD6A,
DNAL1, FARP1, TRABD2A, SLC24A2, RP11-231P20.2, WFDC1, SNAPC1, RP11-286N22.8, ZNF716, MACROD2, PHB1P12, ZNF19, ERN2, MYO15A, ZNF793, KCTD19, AC073065.3, ADCY2, SPATA17, DCDC1, ZNF490, NDRG2, RP11-50D9.1, SLC30A2, ARHGEF4,
CYP1A2, HUNK, TTC16, PRSS40A, COX7A2P1, LASP1NB, SLC1A6, RP3-355L5.3, AC073551.1, RNF223, ACBD7, TEKT3, COL27A1, SCN3B, P2RX5-TAX1BP3, HERC2P8, SLC16A10, SLC22A11, CHST5, CAMK2B, TMEM78, MRPS17P1, PKD1L2, ONECUT3, ILDR2,
RP11-492D6.3, TMC7, GTF2IRD2, ADRB3, BSND, CYP17A1, MPLKIP, WTIP, GTF2H5, RP11-226E21.4, KSR2, ADAM29, KCNJ5, C3orf70, SYP, C5AR2, PROM2, PLPP2, CBFA2T2, CCDC81, ZDHHC8BP, CHRNB4, HERC2P5, EML1, FAM3A,
GHR, LUZP2, ACOXL, ZNF969P, AL049794.1, SLC25A45, ZFP14, RP3-477M7.5, GRK7, LRRC74B, ATP6V0D2, A1BG, RPP14, ZNF774, CTC-543D15.1, CCDC38, RP11-15G8.1, PTK6, FUT2, DNAJC22, ANKS4B, CABP4, EFCAB12, GLYAT, KLB,
TTPA, SPIRE2, DENND2A, SRGAP3, FBLIM1, XKR4, RPL21P122, CALM2P3, ESYT3, SLC6A4, PLCD3, KCNG4, CEACAM19, MAPK13, AC009967.3, AC008132.13, CH17-60O17.11, IGHVII-44-2D, ADAMTS7P4, KCNN3, MAST1, TINAGL1, TLCD2, FLT3LG, NPHP1,
AL354828.2, TEX9, CELA2A, DSG3, AL365202.1, BNIP3P37, CA14, TCEANC, RPL7P11, GRTP1, ANKRD62, TMEM130, ZNF527, GBP6, IL17RD, TUBD1, PCDHA4, SLC60A2, GIPR, ANXA13, DFFB, IGSF1, GPLD1, RP11-168J18.6, GRM6,
CCR4, CATSPERB, ACADL, ADAMTS4, SHH, RPL15P3, SLC14A2, LDHBP1, ACTR3C, KRT15, WDR93, HES2, CCNB3P1, STRA6, ANKRD36BP1, RP13-198D9.4, FFAR4, FAM74A4, ANKRD45, RP11-347C12.3, KLK11, C2orf92, CARMIL1, ADH4, AC083899.1
